Organism: Homo sapiens
Source: GeneSigDB
Tissue: Colon
Study organism: Human
Platform: affy_U133A
Source paper: PMID 17665260, Table21

Genes (89):
- AC026703.1
- AC068533.7
- AC093668.1
- AC112229.4
- AL603926.1
- AP2B1 (adaptor related protein complex 2 subunit beta 1)
- ARHGEF7 (Rho guanine nucleotide exchange factor 7)
- BICD2 (BICD cargo adaptor 2)
- BMP4 (bone morphogenetic protein 4)
- BTAF1 (B-TFIID TATA-box binding protein associated factor 1)
- C7orf25 (chromosome 7 open reading frame 25)
- CDC20 (cell division cycle 20)
- CENPM (centromere protein M)
- CPS1 (carbamoyl-phosphate synthase 1)
- DCAF15 (DDB1 and CUL4 associated factor 15)
- DDX1 (DEAD-box helicase 1)
- ELAVL1 (ELAV like RNA binding protein 1)
- ENO1 (enolase 1)
- EPS15 (epidermal growth factor receptor pathway substrate 15)
- EZH1 (enhancer of zeste 1 polycomb repressive complex 2 subunit)
- FBRS (fibrosin)
- FGFR4 (fibroblast growth factor receptor 4)
- FHL1 (four and a half LIM domains 1)
- FLNA (filamin A)
- FOXO3 (forkhead box O3)
- FRMD4A (FERM domain containing 4A)
- GLDC (glycine decarboxylase)
- GOLGA8IP (golgin A8 family member I, pseudogene)
- GPR107 (G protein-coupled receptor 107)
- H2AX (H2A.X variant histone)
- HEMK1 (HemK methyltransferase 1, mitochondrial release factors N(5)-glutamine)
- HNRNPC (heterogeneous nuclear ribonucleoprotein C)
- HNRNPR (heterogeneous nuclear ribonucleoprotein R)
- HSD3BP2 (hydroxy-delta-5-steroid dehydrogenase, 3 beta, pseudogene 2)
- HTR2C (5-hydroxytryptamine receptor 2C)
- IGKV4-1 (immunoglobulin kappa variable 4-1)
- IGLC2 (immunoglobulin lambda constant 2)
- ILF3 (interleukin enhancer binding factor 3)
- IPCEF1 (interaction protein for cytohesin exchange factors 1)
- ITM2A (integral membrane protein 2A)
- KCNH2 (potassium voltage-gated channel subfamily H member 2)
- LEMD3 (LEM domain containing 3)
- LMNB2 (lamin B2)
- MAX (MYC associated transcriptional regulator X)
- MCF2L (MCF.2 cell line derived transforming sequence like)
- MIS18A (MIS18 kinetochore protein A)
- MLF2 (myeloid leukemia factor 2)
- MMP14 (matrix metallopeptidase 14)
- MSX2 (msh homeobox 2)
- NF1 (neurofibromin 1)
- NUP62 (nucleoporin 62)
- P2RY13 (purinergic receptor P2Y13)
- PCSK5 (proprotein convertase subtilisin/kexin type 5)
- PDCD4 (programmed cell death 4)
- PDXK (pyridoxal kinase)
- PHF7 (PHD finger protein 7)
- PLCE1 (phospholipase C epsilon 1)
- PYCARD (PYD and CARD domain containing)
- RAD23B (RAD23 nucleotide excision repair protein B)
- RAP1A (RAP1A, member of RAS oncogene family)
- RAPGEF2 (Rap guanine nucleotide exchange factor 2)
- RETREG2 (reticulophagy regulator family member 2)
- RP11-523D22.1
- RPAP2 (RNA polymerase II associated protein 2)
- RPL10L (ribosomal protein L10 like)
- RPS4Y1 (ribosomal protein S4 Y-linked 1)
- SAE1 (SUMO1 activating enzyme subunit 1)
- SEC23IP (SEC23 interacting protein)
- SEMA3C (semaphorin 3C)
- SLC24A3 (solute carrier family 24 member 3)
- SNORA64 (small nucleolar RNA, H/ACA box 64)
- SNORA67 (small nucleolar RNA, H/ACA box 67)
- SOX4 (SRY-box transcription factor 4)
- SULT1A1 (sulfotransferase family 1A member 1)
- TAF6 (TATA-box binding protein associated factor 6)
- TBC1D13 (TBC1 domain family member 13)
- TBL2 (transducin beta like 2)
- TFR2 (transferrin receptor 2)
- TGOLN2 (trans-golgi network protein 2)
- TPM4 (tropomyosin 4)
- TRAF4 (TNF receptor associated factor 4)
- TRMT112 (tRNA methyltransferase activator subunit 11-2)
- TUBB (tubulin beta class I)
- TYMS (thymidylate synthetase)
- UBR2 (ubiquitin protein ligase E3 component n-recognin 2)
- USP14 (ubiquitin specific peptidase 14)
- VSIG10 (V-set and immunoglobulin domain containing 10)
- YIPF2 (Yip1 domain family member 2)
- ZNF276 (zinc finger protein 276)

Signature: Colon_Kim07_95genes
Table 2. Molecular Function of 95 Predictor Genes
